Activation Of BAD And Translocation To Mitochondria R-HSA-111447
Homo sapiens, Enrichr library Reactome 2022

Set type: genes taking part in a curated pathway
Resource: https://reactome.org/download-data

Genes (15):
- AKT1 (AKT serine/threonine kinase 1)
- AKT2 (AKT serine/threonine kinase 2)
- AKT3 (AKT serine/threonine kinase 3)
- BAD (BCL2 associated agonist of cell death)
- BCL2 (BCL2 apoptosis regulator)
- BID (BH3 interacting domain death agonist)
- PPP3CC (protein phosphatase 3 catalytic subunit gamma)
- PPP3R1 (protein phosphatase 3 regulatory subunit B, alpha)
- REXO2 (RNA exonuclease 2)
- YWHAB (tyrosine 3-monooxygenase/tryptophan 5-monooxygenase activation protein beta)
- YWHAE (tyrosine 3-monooxygenase/tryptophan 5-monooxygenase activation protein epsilon)
- YWHAG (tyrosine 3-monooxygenase/tryptophan 5-monooxygenase activation protein gamma)
- YWHAH (tyrosine 3-monooxygenase/tryptophan 5-monooxygenase activation protein eta)
- YWHAQ (tyrosine 3-monooxygenase/tryptophan 5-monooxygenase activation protein theta)
- YWHAZ (tyrosine 3-monooxygenase/tryptophan 5-monooxygenase activation protein zeta)
